Gene list: PMC3021862__F4
Species: Homo sapiens
Database: Harmonizome dataset PFOCR Pathway Figure Associations 2024
Description: Genes regulated by Survivin in ITD-Flt3+KSL cells and deregulated in LSC are mapped on functional signaling network associated with epidermal growth factor receptor signaling pathway (Pathway Figure Optical Character Recognition, )
Study: PMC3021862
Link: https://pfocr.wikipathways.org/figures/PMC3021862__F4.html
Set type: pathway
Association: protein-pathway associations extracted from figures in published literature
Measurement: association by literature curation

Genes (16):
CDC42, MAPK14, GNAQ, STK3, SPIRE1, SRC, RAF1, RHOA, VWF, FGR, EGFR, GNRHR, IL15, CREM, ETS2, GRB2
